# ZNF578 (zinc finger protein 578)

Organism: Homo sapiens
Source: ChEA3 tissue library, fibroblast
Content: genes co-expressed with the factor in samples of this tissue

Co-expressed genes (300):
MTHFD2P1, EFR3B, SULT1A1, C16orf54, GPR35, LRRC37A, DPP6, ELAVL3, CELF4, PGBD4, SCUBE1, HMGN1P14, PTGIR, RP5-994D16.11, BCDIN3D, PPIL6, CFAP157, PCDH17, DCUN1D3, MPZL3, RHD, MARVELD3, ZNF333, ZNF268, ZNF652,
TIMM50, TRIM72, PPM1N, GPR85, FGF18, GPLD1, FGF8, CNKSR2, FBXL17, CNR2, PCDHB1, USF1, RP11-113I24.1, FMR1, RP11-43P5.1, RP11-93O17.2, SLC25A48, DAW1, ZSWIM1, GRM3, MIA2, KIAA1210, EMX2, AMER3, RP11-473P24.2,
DNASE1, LLNLF-187D8.1, RP11-503N18.5, HAUS5, STRIP2, U2AF1L4, RPS3AP46, ZNF66, HIF3A, CD3G, TRIM41, LMO3, SLC26A4, MYOG, MS4A2, GCM1, MON1B, RSRC1, PCDH9, AC083899.1, GPATCH2, PDE11A, CCR4, STK31, TOX4,
RAB12, ZNF397, ABC7-42418200C9.1, LTB4R, MDGA2, BTBD7P1, ADNP, SLITRK4, KCNMB1, SUZ12P1, ERCC4, SERAC1, ARID3A, CDKL1, SENP2, TNFRSF13C, UBTFL9, KCNJ3, SYT14, H2BC26, ANKRD13D, LANCL3, RP11-334E6.2, PAK3, FBXO48,
SDC3, TIAL1, ITGAX, KLHL30, RP11-451G4.2, CCNC, ZDHHC15, PAX5, ALG14, SFI1, GDPGP1, ZNF70, SPATA4, RPGRIP1, WNT3, METTL16, SRCIN1, CD226, CTD-2369P2.10, TNFRSF25, ERBB3, RNASEH2B, AC073055.2, LGI1, CELF5,
OPRK1, VAMP2, TIPE1, NIFKP4, PDGFA, GRIN2A, FAM184B, PER2, LRRC4C, XKR4, LYPD4, NEUROD1, EMP2, ICA1L, ZNF100, C10orf67, KXD1, ZNF320, POU2F3, BPNT1, CACNA1E, SRGAP2B, EYA1, SPATA17, CTD-2062F14.2,
CACNA1A, CHST5, RUNX3, TRPM4, SHOX, ADH6, ACSF3, LIPH, ANKS1B, FAM110B, HNRNPA1P54, ZNF527, TTC39C, SAMD12, HINT3, PRCP, AC091493.1, TNIP3, IL5RA, RP11-354K4.1, SLC29A4, RSKR, PPARA, STARD9, PCNX2,
MOGAT3, RAD52, ZNF280B, CCNDBP1, PIGX, RAD51C, KLLN, MSX1, DAAM1, FOXB1, SHROOM1, MS4A10, CD47, TCEANC, CACNG2, DOK2, KAT8, ARHGEF26, ELAPOR1, FADS3, ZNF414, CADPS, MYH7B, RP1-34L19.1, AC000367.1,
SIX3, ANKS4B, HNF1B, RREB1, ZNF891, DENND4A, RGS9, DR1, HTATSF1P1, CYCSP35, HNRNPA1P40, NMD3, CADM2, NOS1AP, KCNJ15, ZNF26, ZNF778, FGF12, HOMER2, MIR1915HG, GJD2, STAG2, RND1, CAMK2B, RBFOX3,
TTC7B, RP11-38O23.4, FFAR2, SP110, RP11-44M6.3, AHDC1, ZBTB20, TRIM38, PCDHGB6, FAR2P1, SYT12, GPALPP1, CICP27, BTBD9, HOOK2, ZNF506, ZNF546, RPS6KA6, KIF3B, ZBTB25, PEAK3, SLC16A10, PAX1, AFMID, MIGA1,
FAM234B, NOG, DLX6, ABCD4, C6orf132, NPFFR1, CTSLP2, MAFF, PLD5, SLITRK5, PTAFR, CDKAL1, RBM22P2, CASZ1, KLHL33, CCDC180, ZNF284, SKIDA1, KBTBD7, GNPTAB, COMMD4, NOVA1, ZNF688, MRPS23, NOX4,
ZC2HC1C, RND2, BTN3A2, MAPKBP1, DCP1A, ATP8A2, CACNA1D, HDHD3, FAM76A, PRRT2, EFCAB11, HLA-DQA1, MIR9-1HG, MYO9A, ZNF570, RNF122, THRB, SLC3A1, ASGR1, PPIAL4G, NPAS3, ZNG1E, STXBP4, RP11-628J14.1, CT55
